# 2-methylcitrate synthase activity

Organism: Saccharomyces cerevisiae S288C
Source: Gene Ontology annotations
Aspect: molecular function
Evidence codes: IBA biological aspect of ancestor; IDA direct assay; IEA electronic annotation; IMP mutant phenotype

Catalysis of the reaction: H2O + oxaloacetate + propanoyl-CoA = (2R,3S)-2-methylcitrate + CoA + H+.

Genes annotated directly (1):
- CIT3 (citrate (Si)-synthase CIT3): enables, IDA PMID:17570335; IMP PMID:17570335; IBA; IEA

Identifier: GO:0050440
Parent terms: is a acyltransferase activity, acyl groups converted into alkyl on transfer
